Organism: Homo sapiens
Source: Harmonizome dataset COSMIC Cell Line Gene CNV Profiles
Set type: cell line
Association: gene-cell line associations by copy number variation of gene across cell lines
Measurement: copy number variation by microarray

Low copy number (65):
- MIR892B (microRNA 892b)
- MIR504 (microRNA 504)
- SLITRK2 (SLIT and NTRK like family member 2)
- FGF13-AS1 (FGF13 antisense RNA 1)
- MIR891A (microRNA 891a)
- MIR891B (microRNA 891b)
- CXorf51B (chromosome X open reading frame 51B)
- CDR1 (cerebellar degeneration related 1)
- F9 (coagulation factor IX)
- CXorf51A (chromosome X open reading frame 51A)
- MIR888 (microRNA 888)
- CXorf66 (chromosome X open reading frame 66)
- ATP11C (ATPase phospholipid transporting 11C (ATP11C blood group))
- LDOC1 (LDOC1 regulator of NFKB signaling)
- SOX3 (SRY-box transcription factor 3)
- MIR892A (microRNA 892a)
- LINC00632 (long independently transcribed non-coding RNA 632)
- MIR890 (microRNA 890)
- SPANXN1 (SPANX family member N1)
- MIR505 (microRNA 505)
- MIR320D2 (microRNA 320d-2)
- SRD5A1P1 (steroid 5 alpha-reductase 1 pseudogene 1)
- LOC389895
- SLITRK4 (SLIT and NTRK like family member 4)
- SPANXN4 (SPANX family member N4)
- MAGEC2 (MAGE family member C2)
- SPANXN3 (SPANX family member N3)
- UBE2NL (ubiquitin conjugating enzyme E2 N like (gene/pseudogene))
- MAGEC3 (MAGE family member C3)
- MAGEC1 (MAGE family member C1)
- SPANXN2 (SPANX family member N2)
- FGF13 (fibroblast growth factor 13)
- SPANXA2 (SPANX family member A2)
- SPANXC (SPANX family member C)
- SPANXA2-OT1 (SPANXA2 overlapping transcript 1)
- CHRFAM7A (CHRNA7 (exons 5-10) and FAM7A (exons A-E) fusion)
- LINC02249 (long independently transcribed non-coding RNA 2249)
- ACER2 (alkaline ceramidase 2)
- MCF2 (MCF.2 cell line derived transforming sequence)
- SLC24A2 (solute carrier family 24 member 2)
- MIR4473 (microRNA 4473)
- MLLT3 (MLLT3 super elongation complex subunit)
- MIR4474 (microRNA 4474)
- MIR491 (microRNA 491)
- SNORA30 (small nucleolar RNA, H/ACA box 30)
- FOCAD (focadhesin)
- HACD4 (3-hydroxyacyl-CoA dehydratase 4)
- IFNB1 (interferon beta 1)
- IFNW1 (interferon omega 1)
- IFNA21 (interferon alpha 21)
- IFNA4 (interferon alpha 4)
- IFNA16 (interferon alpha 16)
- IFNA17 (interferon alpha 17)
- IFNA14 (interferon alpha 14)
- IFNA10 (interferon alpha 10)
- IFNA7 (interferon alpha 7)
- IFNA22P (interferon alpha 22, pseudogene)
- IFNA5 (interferon alpha 5)
- KLHL9 (kelch like family member 9)
- IFNA6 (interferon alpha 6)
- IFNA13 (interferon alpha 13)
- IFNA2 (interferon alpha 2)
- IFNA8 (interferon alpha 8)
- IFNA1 (interferon alpha 1)
- IFNE (interferon epsilon)

Set: AM-38
